Organism: Rattus norvegicus
Source: Rat Genome Database, Mammalian Phenotype annotations

Genes whose perturbation gives this phenotype (2):
- Vdr (vitamin D receptor): PMID:32231239
- Arsb (arylsulfatase B): PMID:21887218

Further genes annotated to more specific terms (4):
- Cftr (CF transmembrane conductance regulator)
- Ctns (cystinosin, lysosomal cystine transporter)
- Lepr (leptin receptor)
- Lrp5 (LDL receptor related protein 5)

Phenotype: abnormal trabecular bone morphology
any structural anomaly of bone that has a lattice-like or spongy structure; it is highly vascular and contains intercommunicating spaces filled with bone marrow
Identifier: MP:0000130
Synonyms: abnormal cancellous bone morphology; abnormal spongy bone morphology; abnormal spongy spongiosa morphology; abnormal spongy substance morphology; abnormal substantia trabecularis morphology
Parent terms: is a abnormal bone structure
Child terms with annotated genes: abnormal trabecular bone thickness (1); abnormal bone trabecula morphology (2); abnormal trabecular bone mass (1); abnormal trabecular bone volume (2); abnormal trabecular bone connectivity density (1); abnormal bone trabecular spacing (2)
